rhombomere 8
Danio rerio, Alliance of Genome Resources curated wild-type expression

Posteriormost hindbrain segment or neuromere.

Identifier: ZFA:0000153
Synonyms: r8
Parent terms: is a rhombomere
Child terms with annotated genes: floor plate rhombomere 8 (4); roof plate rhombomere 8 (1); lower rhombic lip (2)
Aspect: zebrafish anatomy

Genes expressed here (19):
- hoxb4a (homeobox B4a): (Hatching:Long-pec, RNA in situ) PMID:18627100; (Larval:Protruding-mouth, RNA in situ) PMID:16860306; 8 more
- meis1b (Meis homeobox 1 b): (Segmentation:10-13 somites, RNA in situ) PMID:11684652
- trpc5a (transient receptor potential cation channel, subfamily C, member 5a): (Larval:Day 5, RNA in situ) PMID:24038627
- crabp2a (cellular retinoic acid binding protein 2, a): (Segmentation:10-13 somites, RNA in situ) PMID:22619388
- hoxa5a (homeobox A5a): (Pharyngula:Prim-5, RNA in situ) PMID:29225029
- hoxa4a (homeobox A4a): (Segmentation:10-13 somites, RNA in situ) PMID:9425135; (Pharyngula:Prim-5, RNA in situ) PMID:29225029; 3 more
- hoxc4a (homeobox C4a): (Pharyngula:Prim-5, RNA in situ) PMID:29225029
- hoxb5a (homeobox B5a): (Pharyngula:Prim-5, RNA in situ) PMID:29225029
- hoxd3a (homeobox D3a): (Segmentation:10-13 somites, RNA in situ) PMID:9425135; (Segmentation:20-25 somites, RNA in situ) PMID:9425135; 1 more
- meis2a (Meis homeobox 2a): (Segmentation:10-13 somites, RNA in situ) PMID:11684652
- hoxb1a (homeobox B1a): (Segmentation:10-13 somites, RNA in situ) PMID:9425135
- egfl6 (EGF like domain multiple 6): (Segmentation:14-19 somites, RNA in situ)
- hoxd4a (homeobox D4a): (Hatching:Long-pec, RNA in situ) PMID:18627100; (Pharyngula:Prim-5, RNA in situ) PMID:29225029; 5 more
- mir10c (microRNA 10c): (Pharyngula:Prim-5, RNA in situ) PMID:18167555; (Larval:Protruding-mouth, RNA in situ) PMID:18167555; 1 more
- sb:cb81 (sb:cb81): (Segmentation:14-19 somites, RNA in situ)
- hoxb5b (homeobox B5b): (Pharyngula:Prim-5, RNA in situ) PMID:29225029
- hoxb3a (homeobox B3a): (Pharyngula:Prim-5, RNA in situ) PMID:16860306; (Pharyngula:Prim-15, RNA in situ) PMID:9425135; 2 more
- btg2 (BTG anti-proliferation factor 2): (Segmentation:14-19 somites, RNA in situ)
- sb:cb11 (sb:cb11): (Segmentation:14-19 somites, RNA in situ)

Further genes annotated to more specific terms (7):
- sost (sclerostin)
- wnt1 (wingless-type MMTV integration site family, member 1)
- rfx2 (regulatory factor X, 2 (influences HLA class II expression))
- sb:cb101 (sb:cb101)
- atoh1a (atonal bHLH transcription factor 1a)
- rap1b (RAP1B, member of RAS oncogene family)
- fgf8a (fibroblast growth factor 8a)
